# piiinp

Organism: Homo sapiens
Source: Harmonizome dataset GeneRIF Biological Term Annotations
Set type: biological term
Association: gene-biological term associations from literature-supported statements describing functions of genes
Measurement: association by literature curation

Genes (12):
TNFRSF1A, TGFB1, COL3A1, IL17A, RETN, IL23A, ADIPOQ, COL1A1, TIMP1, MMP2, FAS, NPPB
